Organism: Homo sapiens
Source: miEAA, miRPathDB Reactome mature

microRNAs (17):
hsa-miR-4312, hsa-miR-635, hsa-miR-6508-5p, hsa-miR-6827-5p, hsa-miR-423-3p, hsa-miR-15b-5p, hsa-miR-4475, hsa-miR-125b-5p, hsa-miR-8067, hsa-miR-5007-5p, hsa-miR-652-3p, hsa-miR-376a-2-5p, hsa-miR-34a-3p, hsa-miR-16-5p, hsa-miR-6847-5p, hsa-miR-3161, hsa-miR-30a-3p

microRNA set: Vpr-mediated nuclear import of PICs
